Organism: Danio rerio
Source: FishEnrichr library GO Cellular Component 2018
Set type: genes annotated to a Gene Ontology cellular component

Genes (51):
mrpl1, nhp2, rpl10, rpl10a, rpl11, rpl12, rpl13, rpl13a, rpl14, rpl15, rpl17, rpl18, rpl18a, rpl19, rpl21, rpl22, rpl22l1, rpl23, rpl23a, rpl24, rpl26, rpl27, rpl28, rpl29, rpl3,
rpl30, rpl31, rpl32, rpl35, rpl35a, rpl36, rpl36a, rpl38, rpl39, rpl4, rpl5a, rpl5b, rpl6, rpl7, rpl7a, rpl7l1, rpl8, rpl9, rplp0, rplp1, rsl1d1, rsl24d1, snu13a, snu13b, surf6,
znf622

Gene set: cytosolic large ribosomal subunit (GO:0022625)
